Organism: Homo sapiens
Source: ChEA3 tissue library, hematopoietic
Content: genes co-expressed with the factor in samples of this tissue

Co-expressed genes (300):
NIBAN3, AEBP1, TCF3, BACH2, PITPNM2, TCL1A, HIP1R, IGHM, CD19, RCSD1, CD72, BCL7A, SYVN1, LOC440461, TTC7A, AC131097.4, IKZF1, LEF1, ASH2LP1, CD22, ATP2A3, TRAJ7, PRKCG, KREMEN2, LCN8,
FAM53B, DGKD, DTX1, MYO18A, SBF1, TRAJ24, ABCA7, KLHL14, PIK3C2B, RASAL1, CD79A, TRAJ1, TRAJ2, PLEKHA2, UHRF1, INTS1, NTN3, TRAJ5, TRABD, TRAJ26, PFKL, AHDC1, FSCN2, TRAJ29, TRAJ14,
AC104650.1, CTC-436K13.4, TRAJ3, FOXO6, SPPL2B, TP53I13, CIITA, PIK3CD, SKOR1, LAMA5, IGKV2OR2-10, SIT1, CICP22, IKZF2, ZHX2, PLXNB1, N4BP3, IKZF3, TRAJ39, RASGRP2, TRAJ4, CH507-9B2.2, MAPKBP1, TRAJ21, TNK2,
UTS2R, GLDC, TBC1D10C, CDC42BPG, SEPTIN9, CALML6, CARD11, H1-9P, LRRC14B, TRAJ13, ADARB1, TRAJ18, CDC25B, IQSEC3P1, NUMA1, ZFP36L1, NEIL1, ARHGEF18, TRAJ17, RUBCNL, GRAMD4, AFF3, FCRL1, IGLJ1, IGHV8-51-1,
CDH24, ICOSLG, FBRSL1, NFATC4, NOP53, CXCR4, BCR, DPEP1, TRAJ51, POU2AF1, MELTF, SELENOO, GRID2IP, SPIB, ZNF608, PTMA, IGLJ6, BAHCC1, BLK, MPRIP, AMN, GPR152, ARHGAP33, TLE5, SRRM2,
RAPGEF1, VAT1L, HCFC1, GRAPL, RABEP2, SMARCA4, CARMIL2, BTG2, FPGS, CFAP73, ABCB4, TLR9, DBH, ADAM23, IQSEC1, CRAMP1, RP11-12J10.3, KMT2D, MLXIP, MAFA, MAPK8IP3, TTYH3, SLC25A47P1, MTMR1, CCDC187,
RP11-472F14.4, SEMA6C, ZBTB18, ZNF296, IGHJ3P, RP11-40A7.2, PARP15, MYBPC2, IGHVII-78-1, GCSAM, DOK3, SYNE3, HNRNPA0, TBC1D14, TRAJ52, ZMIZ2, SLC7A3, SLC44A2, FCHO1, ENTPD8, TRAJ57, SPTBN1, GRAP, ZNF775, IGHJ1P,
TRAJ9, ZNF316, TRAJ48, TEP1, IZUMO4, ARHGAP45, DOT1L, CICP14, CYFIP2, MKI67, TRAJ19, LINGO3, CTD-2207O23.3, WDFY4, AC007136.1, GNG7, AC072052.7, MLN, TMEM131L, TRAJ38, FMNL3, TRAJ56, PRAG1, CIC, LIMD2,
PBXIP1, MYO3A, GRK2, PCNX3, RNF224, CXXC5, RP11-234P3.2, MKNK2, MME, TRAF4, PLEKHG1, RP4-816N1.8, GPSM1, RP13-766D20.1, ERGIC1, CSK, KIF12, FUS, PRR12, ZNF423, NEURL4, PPP1R18, PIK3AP1, BICD1P1, UHRF2,
IRAG2, ILF3, CCND3, PTK2B, TRAJ37, SIPA1, RBM38, GIGYF1, KB-1572G7.5, MSI2, MEF2D, CEP131, SPTBN5, RIPOR1, FCRLA, CBX4, CYTH1, RAG1, HIVEP3, ACSS1, LARGE2, SLC35E2B, KLC2, SLC34A3, CD37,
ADGRB2, SNRNP70, ORMDL3, REPIN1, AC010975.2, BTBD6, COX8C, BRD2, TRAJ61, KIFC1, PROB1, RAPGEF5, HRK, DDX17, ABHD15, FZR1, ZMIZ1, KIF18B, SUN2, TRAJ10, IGHD, MAFK, MIB2, JUND, MYO7B,
EZR, CTC-281F24.5, CD24, MYH9, TMEM259, MARK2P14, ANAPC2, APBB2, SCN4A, TELO2, RNF44, CSNK1G2, CH507-42P11.8, LDLRAD4, PLCH2, NDOR1, SF1, RP11-435I3.1, LRCH4, CCDC69, ARID1A, CD81, RP11-216L13.21, IQCN, CDK9

Transcription factor: PAX5 (paired box 5)
